# glottic

Organism: Homo sapiens
Source: Harmonizome dataset GeneRIF Biological Term Annotations
Set type: biological term
Association: gene-biological term associations from literature-supported statements describing functions of genes
Measurement: association by literature curation

Genes (7):
- HIF1A (hypoxia inducible factor 1 subunit alpha)
- SKP2 (S-phase kinase associated protein 2)
- CD9 (CD9 molecule)
- PTEN (phosphatase and tensin homolog)
- PTGS2 (prostaglandin-endoperoxide synthase 2)
- EGFR (epidermal growth factor receptor)
- TP53 (tumor protein p53)
